GO term: flippase activity
Species: Canis lupus familiaris
Database: Gene Ontology annotations
Description: Catalysis of the movement of lipids from the exoplasmic to the cytosolic leaflet of a membrane, using energy from the hydrolysis of ATP.
Identifier: GO:0140327
Synonyms: flippase activity (exoplasmic to cytosolic leaflet)
Parent terms: is a ATPase-coupled intramembrane lipid carrier activity
Child terms with annotated genes: aminophospholipid flippase activity (4); glycerophospholipid flippase activity (8); glycosylceramide flippase activity (3)
Aspect: molecular function
Evidence codes: IEA electronic annotation

Genes annotated directly: enables, IEA (4):
ATP10B, ATP8B1, ATP8B2, LOC611901

Further genes annotated to more specific terms (7):
- CDC50B (cell division cycle 50 P4-ATPase accessory subunit B)
- ATP11A (ATPase phospholipid transporting 11A)
- ABCB1 (ATP binding cassette subfamily B member 1)
- ATP10A (ATPase phospholipid transporting 10A (putative))
- ATP10D (ATPase phospholipid transporting 10D (putative))
- ATP8A1 (ATPase phospholipid transporting 8A1)
- ATP8B4 (ATPase phospholipid transporting 8B4 (putative))
